Organism: Drosophila melanogaster
Source: Alliance of Genome Resources disease annotations
Evidence codes: IEA electronic annotation

Associated genes (1):
- Rcc1 (Regulator of chromosome condensation 1): implicated via orthology, IEA based on RCC1 (Hsa)

Disease: infection-induced acute-onset axonal neuropathy
A motor neuron disease characterized by acute onset of progressive muscle weakness and axonal sensorimotor neuropathy following an infection or febrile episode in infancy or early childhood that has material basis in homozygous or compound heterozygous mutation in the RCC1 gene on chromosome 1p35. Affected individuals may have progressive cerebral and cerebellar atrophy and may have recurrent episodes resulting in loss of ambulation, long-term ventilatory support, or early death.
Identifier: DOID:0070798
Synonyms: IIAAN
Parent terms: is a autosomal recessive disease; is a motor neuron disease; is a axonal neuropathy
